# elastic fiber assembly

Organism: Canis lupus familiaris
Source: Gene Ontology annotations
Aspect: biological process
Evidence codes: IBA biological aspect of ancestor; IEA electronic annotation

Assembly of the extracellular matrix fibers that enables the matrix to recoil after transient stretching.

Genes annotated directly (6):
- EFEMP2 (EGF containing fibulin extracellular matrix protein 2): involved in, IBA; IEA
- EMILIN1 (elastin microfibril interfacer 1): involved in, IEA
- FBLN5 (fibulin 5): involved in, IBA; IEA
- FBN1 (fibrillin 1): involved in, IEA
- MFAP4 (microfibril associated protein 4): involved in, IBA; IEA
- MYH11 (myosin heavy chain 11): involved in, IEA

Identifier: GO:0048251
Synonyms: elastic fibre assembly; elastin fiber assembly; elastin fibre assembly
Parent terms: is a extracellular matrix assembly; is a supramolecular fiber organization
